Organism: Canis lupus familiaris
Source: Gene Ontology annotations
Aspect: biological process
Evidence codes: IEA electronic annotation

Genes annotated directly (1):
- SMAD7 (SMAD family member 7): involved in, IEA

GO term: positive regulation of chondrocyte hypertrophy
Any process that activates or increases the frequency, rate or extent of chondrocyte hypertrophy.
Identifier: GO:1903043
Synonyms: up regulation of chondrocyte hypertrophy; up-regulation of chondrocyte hypertrophy; upregulation of chondrocyte hypertrophy
Parent terms: is a positive regulation of cell growth; is a positive regulation of developmental growth; is a positive regulation of chondrocyte development; is a regulation of chondrocyte hypertrophy
Regulates: positively regulates chondrocyte hypertrophy
